Organism: Homo sapiens
Source: Enrichr library Azimuth 2023
Set type: marker genes of a cell type
Resource: https://azimuth.hubmapconsortium.org/

Genes (9):
- ITK (IL2 inducible T cell kinase)
- ANK3 (ankyrin 3)
- LINC00861 (long independently transcribed non-coding RNA 861)
- NELL2 (neural EGFL like 2)
- IL7R (interleukin 7 receptor)
- THEMIS (thymocyte selection associated)
- TXK (TXK tyrosine kinase)
- CAMK4 (calcium/calmodulin dependent protein kinase IV)
- BCL11B (BCL11 transcription factor B)

Gene set: Adipose-L2-hTcell2
